Organism: Homo sapiens
Source: Orphanet rare diseases and associated genes

Associated genes (1):
- PDSS1 (decaprenyl diphosphate synthase subunit 1): disease-causing germline mutation(s), PMID:17332895

Disease: Deafness-encephaloneuropathy-obesity-valvulopathy syndrome
Deafness-encephaloneuropathy-obesity-valvulopathy syndrome is a rare mitochondrial disease with marked clinical variability typically characterized by encephalomyopathy, kidney disease (nephrotic syndrome), optic atrophy, early-onset deafness, pancytopenia, obesity, and cardiac disease (valvulopathy). Additionally, macrocephaly, intellectual disability, hyperlactatemia, elevated lactate/pyruvate ratio, insulin-dependent diabetes, livedo reticularis, liver dysfunction and seizures have also been associated.
Identifier: ORPHA:254898
Parent terms: is a Coenzyme Q10 deficiency
